microRNA set: long-chain-acyl-CoA dehydrogenase activity (GO:0004466)
Species: Mus musculus
Database: miEAA, GO Annotations indirect mature

microRNAs (5):
mmu-miR-1943-5p, mmu-miR-1966-5p, mmu-miR-216b-5p, mmu-miR-3063-3p, mmu-miR-5098
